Organism: Homo sapiens
Source: Harmonizome dataset GeneSigDB Published Gene Signatures
Set type: PubMedID
Association: gene-PubMedID associations by PubMedID of publication reporting gene signature
Measurement: association by data aggregation

Genes (11):
- ATAD2 (ATPase family AAA domain containing 2)
- GLO1 (glyoxalase I)
- IFT122 (intraflagellar transport 122)
- IL32 (interleukin 32)
- LYPLA1 (lysophospholipase 1)
- RAD21 (RAD21 cohesin complex component)
- SDCBP (syndecan binding protein)
- SNUPN (snurportin 1)
- UBE2V2 (ubiquitin conjugating enzyme E2 V2)
- VDAC3 (voltage dependent anion channel 3)
- XRN2 (5'-3' exoribonuclease 2)

Set: 17982622-Table2
Study: PMID:17982622
Link: http://genesigdb.org/genesigdb/signaturedetail.jsp?signatureId=17982622-Table2
